Organism: Homo sapiens
Source: Enrichr library Virus-Host PPI P-HIPSTer 2020
Set type: human proteins that interact, or are predicted to interact, with a virus or viral protein
Resource: http://phipster.org/

Genes (11):
YWHAB, FN1, PTK2B, YWHAG, YWHAQ, SFN, YWHAE, PTK2, RB1, YWHAH, YWHAZ

Gene set: Orf virus ORF064 mRNA capping enzyme large subunit
